Organism: Mus musculus
Source: MSigDB 2026.2.Mm, Mammalian Phenotype Ontology

Members (9):
Anxa11, Atp2b1, Atxn3, Epg5, Grn, Pcdha9, Tardbp, Tpp1, Vapb

Gene list: MP_NEURONAL_CYTOPLASMIC_INCLUSIONS
presence of aggregates of protein within the cytoplasm of neurons; hallmark of neurodegenerative disorders
Exact source: MP:0011975
